Gene list: Muscle - Skeletal Male 20-29
Species: Homo sapiens
Database: Enrichr library GTEx Tissues V8 2023
Set type: genes expressed above or below average in a tissue or tissue sample
Resource: https://gtexportal.org/home/

Up-regulated or higher (100):
- POPDC3 (popeye domain cAMP effector 3)
- DCAF6 (DDB1 and CUL4 associated factor 6)
- LBX1 (ladybird homeobox 1)
- PLPP7 (phospholipid phosphatase 7 (inactive))
- ZNF106 (zinc finger protein 106)
- KLHL41 (kelch like family member 41)
- GLRX (glutaredoxin)
- AMFR (autocrine motility factor receptor)
- BTBD1 (BTB domain containing 1)
- RAD23A (RAD23 nucleotide excision repair protein A)
- ASB5 (ankyrin repeat and SOCS box containing 5)
- ASB12 (ankyrin repeat and SOCS box containing 12)
- SYNPO (synaptopodin)
- CYB5R1 (cytochrome b5 reductase 1)
- ACTA1 (actin alpha 1, skeletal muscle)
- ENO3 (enolase 3)
- PHKA1 (phosphorylase kinase regulatory subunit alpha 1)
- EGLN1 (egl-9 family hypoxia inducible factor 1)
- TTN (titin)
- KLHL40 (kelch like family member 40)
- DDIT4L (DNA damage inducible transcript 4 like)
- ANKRD39 (ankyrin repeat domain 39)
- KCMF1 (potassium channel modulatory factor 1)
- RAPSN (receptor associated protein of the synapse)
- DUSP13B (dual specificity phosphatase 13B)
- TRIM63 (tripartite motif containing 63)
- MYLK4 (myosin light chain kinase family member 4)
- MAFA (MAF bZIP transcription factor A)
- PERM1 (PPARGC1 and ESRR induced regulator, muscle 1)
- PROB1 (proline rich basic protein 1)
- TMOD4 (tropomodulin 4)
- CKM (creatine kinase, M-type)
- TMEM11 (transmembrane protein 11)
- TRIM72 (tripartite motif containing 72)
- FBXO32 (F-box protein 32)
- YBX3 (Y-box binding protein 3)
- KEAP1 (kelch like ECH associated protein 1)
- KCNJ11 (potassium inwardly rectifying channel subfamily J member 11)
- EEF1A2 (eukaryotic translation elongation factor 1 alpha 2)
- ASB2 (ankyrin repeat and SOCS box containing 2)
- CAND2 (cullin associated and neddylation dissociated 2 (putative))
- SMTNL2 (smoothelin like 2)
- TRIM54 (tripartite motif containing 54)
- JPH1 (junctophilin 1)
- USP38 (ubiquitin specific peptidase 38)
- GMPR (guanosine monophosphate reductase)
- TRDN (triadin)
- MYO18A (myosin XVIIIA)
- IP6K3 (inositol hexakisphosphate kinase 3)
- BIN1 (bridging integrator 1)
- SPTB (spectrin beta, erythrocytic)
- RYR1 (ryanodine receptor 1)
- WWP1 (WW domain containing E3 ubiquitin protein ligase 1)
- ZYG11B (zyg-11 family member B, cell cycle regulator)
- PYGM (glycogen phosphorylase, muscle associated)
- FEM1A (fem-1 homolog A)
- TMEM38A (transmembrane protein 38A)
- C19orf47 (chromosome 19 open reading frame 47)
- NFE2L1 (NFE2 like bZIP transcription factor 1)
- UBE2D4 (ubiquitin conjugating enzyme E2 D4)
- MRLN (myoregulin)
- FHL3 (four and a half LIM domains 3)
- CACNG1 (calcium voltage-gated channel auxiliary subunit gamma 1)
- CHRNB1 (cholinergic receptor nicotinic beta 1 subunit)
- RPUSD4 (RNA pseudouridine synthase D4)
- KIF1C (kinesin family member 1C)
- PGM1 (phosphoglucomutase 1)
- SOD2 (superoxide dismutase 2)
- RPP25L (ribonuclease P/MRP subunit p25 like)
- LRRC2 (leucine rich repeat containing 2)
- PRKAG3 (protein kinase AMP-activated non-catalytic subunit gamma 3)
- EYA4 (EYA transcriptional coactivator and phosphatase 4)
- OPTN (optineurin)
- TMEM233 (transmembrane protein 233)
- MYL1 (myosin light chain 1)
- OSBPL11 (oxysterol binding protein like 11)
- MACROD1 (mono-ADP ribosylhydrolase 1)
- STAC3 (SH3 and cysteine rich domain 3)
- OBSCN (obscurin, cytoskeletal calmodulin and titin-interacting RhoGEF)
- EIF3J (eukaryotic translation initiation factor 3 subunit J)
- CMYA5 (cardiomyopathy associated 5)
- SIX4 (SIX homeobox 4)
- ALPK3 (alpha kinase 3)
- GAPDH (glyceraldehyde-3-phosphate dehydrogenase)
- SCN4A (sodium voltage-gated channel alpha subunit 4)
- P2RX6 (purinergic receptor P2X 6)
- COQ8A (coenzyme Q8A)
- UCP3 (uncoupling protein 3)
- KCNA7 (potassium voltage-gated channel subfamily A member 7)
- ADSL (adenylosuccinate lyase)
- ALDOA (aldolase, fructose-bisphosphate A)
- MAPK12 (mitogen-activated protein kinase 12)
- MKNK2 (MAPK interacting serine/threonine kinase 2)
- ABRA (actin binding Rho activating protein)
- PHTF2 (putative homeodomain transcription factor 2)
- IGFN1 (immunoglobulin like and fibronectin type III domain containing 1)
- UTP11 (UTP11 small subunit processome component)
- CSDE1 (cold shock domain containing E1)
- JSRP1 (junctional sarcoplasmic reticulum protein 1)
- UBR3 (ubiquitin protein ligase E3 component n-recognin 3)
